# microtubule

Organism: Candida albicans SC5314
Source: Gene Ontology annotations
Aspect: cellular component
Evidence codes: IBA biological aspect of ancestor; IDA direct assay; IEA electronic annotation

Any of the long, generally straight, hollow tubes of internal diameter 12-15 nm and external diameter 24 nm found in a wide variety of eukaryotic cells; each consists (usually) of 13 protofilaments of polymeric tubulin, staggered in such a manner that the tubulin monomers are arranged in a helical pattern on the microtubular surface, and with the alpha/beta axes of the tubulin subunits parallel to the long axis of the tubule; exist in equilibrium with pool of tubulin monomers and can be rapidly assembled or disassembled in response to physiological stimuli; concerned with force generation, e.g. in the spindle.

Genes annotated directly (2):
- TUB1 (alpha-tubulin): located in, IDA PMID:15590831; IEA | is active in, IBA
- TUB4 (gamma-tubulin): located in, IEA

Genes annotated directly: is active in, IBA (8):
CAALFM_C102100WA, DNM1, KAR3, KIP2, KIP4, MGM1, TUB2, VPS1

Further genes annotated to more specific terms (14):
DAD1 CAALFM_C107360WA DYN1 CAALFM_C307770CA STU2 SPC19 CAALFM_C111250WA KIP3 CST20 DAM1 MAD2 KIP1 IPL1 SPC34

Identifier: GO:0005874
Synonyms: microtubuli; microtubulus
Parent terms: is a polymeric cytoskeletal fiber; part of microtubule cytoskeleton
Child terms with annotated genes: spindle microtubule (16); nuclear microtubule (1); cytoplasmic microtubule (8); post-anaphase array microtubule (1); microtubule end (4)
